Organism: Bos taurus
Source: Gene Ontology annotations
Aspect: biological process
Evidence codes: IBA biological aspect of ancestor; IEA electronic annotation; ISS sequence or structural similarity

Genes annotated directly (9):
- CD9 (CD9 molecule): involved in, IEA; ISS
- FREY1 (Frey regulator of sperm-oocyte fusion 1): involved in, IBA; IEA
- GLIPR1L1 (GLIPR1 like 1): involved in, ISS
- LYZL4 (lysozyme like 4): involved in, IBA
- LYZL6 (lysozyme like 6): involved in, ISS; IBA
- SPACA3 (sperm acrosome associated 3): involved in, IBA
- SPACA5 (sperm acrosome associated 5): involved in, IBA
- SPATA46 (spermatogenesis associated 46): involved in, IEA; ISS
- TMEM95 (transmembrane protein 95): involved in, IEA; ISS; IBA

Genes annotated directly: involved in, IEA (5):
- DCST1 (DC-STAMP domain containing 1)
- LOC509761 (hyaluronidase PH-20)
- SOFU1 (sperm-oocyte fusion factor 1)
- SPAM1 (sperm adhesion molecule 1)
- SPPL2C (signal peptide peptidase like 2C)

Genes annotated directly: involved in, IEA; IBA (5):
EQTN, FIMP1, IZUMO1, SPACA6, SPESP1

GO term: fusion of sperm to egg plasma membrane involved in single fertilization
The binding and fusion of a sperm, with the plasma membrane of the oocyte as part of the process of single fertilization. In sperm with flagella, binding occurs at the posterior (post-acrosomal) region of the sperm head.
Identifier: GO:0007342
Parent terms: is a cellular process involved in reproduction in multicellular organism; part of single fertilization
